Disease: familial erythrocytosis 8
Species: Xenopus laevis
Database: Alliance of Genome Resources disease annotations
Description: A primary polycythemia characterized by erythrocytosis and in some cases hemolytic anemia that has material basis in homozygous or compound heterozygous mutation in the BPGM gene on chromosome 7q33.
Identifier: DOID:0111630
Synonyms: Bisphosphoglycerate Mutase Deficiency; BISPHOSPHOGLYCEROMUTASE DEFICIENCY; BPGM DEFICIENCY; DEFICIENCY OF BISPHOSPHOGLYCERATE MUTASE; diphosphoglycerate mutase deficiency of erythrocyte; DPGM deficiency
Parent terms: is a primary polycythemia; is a inherited metabolic disorder
Evidence codes: IEA electronic annotation

Associated genes (2):
- bpgm.L (bisphosphoglycerate mutase L homeolog): implicated via orthology, IEA based on BPGM (Hsa)
- bpgm.S (bisphosphoglycerate mutase S homeolog): implicated via orthology, IEA based on BPGM (Hsa)
